Phenotype: Juvenile posterior subcapsular lenticular opacities
Species: Homo sapiens
Database: Human Phenotype Ontology gene annotations
Identifier: HP:0007935
Parent terms: is a Posterior subcapsular cataract

Genes with this phenotype in their diseases (1):
- NF2 (NF2, moesin-ezrin-radixin like (MERLIN) tumor suppressor): NF2-related schwannomatosis (OMIM:101000, 36/45)
